Organism: Homo sapiens
Source: Rat Genome Database disease ontology annotations
Evidence codes: IAGP association of genotype and phenotype

Genes annotated directly (1):
- SDHB (succinate dehydrogenase complex iron sulfur subunit B): IAGP from OMIM; IAGP from ClinVar PMID:12000816; IAGP from ClinVar PMID:15987702; 8 more

Disease: Mitochondrial Complex II Deficiency Nuclear Type 4
A severe autosomal recessive disorder characterized by early-onset progressive neurodegeneration with leukoencephalopathy. Caused by homozygous or compound heterozygous mutation in the succinate dehydrogenase complex subunit B gene (SDHB) on chromosome 1p36. (OMIM)
Identifier: DOID:9004224
Synonyms: MC2DN4
Parent terms: is a mitochondrial complex II deficiency
